Organism: Homo sapiens
Source: Harmonizome dataset DISEASES Text-mining Gene-Disease Association Evidence Scores
Set type: disease
Association: gene-disease associations from automated text-mining of biomedical literature
Measurement: association by text-mining

Genes (1574):
ALB, GOT1, GOT2, F2, AFP, HBE1, ALPP, ALPG, ALPL, ATP7B, GGT1, ATP7A, IFNA1, IFNL3, CP, CD4, CYP2E1, IFNA2, ABCB11, GGT2P, TNF, RAF1, HFE, TF, ABCB4,
KRAS, FTH1, FTL, INS, CD79A, SOS1, ATP8B1, F8, FBL, REN, TGFB1, GCG, SERPINC1, BCHE, FBLL1, SLC25A13, DNAH8, F3, PNPLA3, SERPINA1, CD81, SEPSECS, IL6, NR1H4, NPPA,
SOD2, F5, SST, HLA-C, GLUL, GAL, SP100, TIMP1, ATOX1, ASGR1, ASGR2, AVP, KRT18, TTR, HLA-A, GSTA1, MARS1, CAT, HAMP, GSTA4, PDGFB, GPX1, GSTA2, GSTA3, CRP,
HP, GPX5, GPX4, HPR, FGL2, OGDH, IL10, IGF1, F7, PCNA, FASLG, REXO1L1P, CYP1A2, FN1, CABIN1, ADH1B, LEP, FAH, THPO, GPC3, TLR4, CYP3A4, GDA, CYP2D6, LCAT,
ADH4, IL1B, RELT, NOS3, CYP2B6, F9, ALDH2, PROS1, ICAM1, PPIG, CYP2D7, CXCL10, PIGA, SLC10A1, EDN1, EVL, IL2, TP53, CCL4, KRT7, MMP2, CASP3, CLTC, COMMD1, FECH,
GPT, GPR148, KRT19, PLG, STAT3, STAT1, HMOX1, ABCC2, PTH, IFNB1, LBP, ELANE, KRT8, TLR3, DLAT, ERAS, SHBG, SERPINB1, CYP7A1, DECR1, CCL2, VWF, CLEC2B, SERPINF2, SLCO1B1,
GC, FOXP3, ABHD14A, CARTPT, CLEC3A, SREBF1, CCR5, PPARG, APOA1, MAT1A, SERPINA7, NCAM1, LAP3, CDSN, SORD, IL2RA, NT5E, CCN2, PTGS2, IFNA21, CXCL8, IFNA17, CLEC10A, OTC, JAK2,
IGFBP3, HLA-B, ACE, CD1D, AKT1, MX1, AQP2, PPARA, CD34, CYP2C9, MET, PKHD1, MMP9, B2M, CYP2A6, UROD, CTLA4, GNMT, CNR1, APOB, ATP12A, ATP4A, TRH, IFNAR2, POMC,
PDHX, JUN, TFR2, ITPA, TNFRSF1A, TNFRSF1B, BGLAP, PRF1, ASS1, TSPO, FASN, G6PD, ADA, CST3, ERVW-1, SLC40A1, NR1I2, TIMP2, UGT1A1, TMBIM4, GAST, ACTA1, CD68, GRB2, TNFSF10,
AKR1C2, PLAT, SMAD3, HLA-DRB1, CXCL9, GLS, GUSB, B3GAT1, CXCR3, ENAM, TLR2, NOS2, THBD, CDIPT, UTP4, OPTN, MTTP, BOC, IFNL1, CYP2C19, GSR, CLDN1, AHSG, PPP1R12A, RETN,
IL18, LPA, MGAM, ABCC4, BAX, ISG20, SMAD2, IL4, SPP1, DDX19B, ABO, DNTT, LYZ, UGT1A7, MTOR, JAG1, IGF2, OCLN, CCK, CD69, AVPR2, IFNL2, AKR1B1, NR1I3, UGT1A5,
ABCC3, GPBAR1, ADH1A, DPP4, VCAM1, ACTG1, GOLPH3, CLDN7, ALPI, CSN1S1, APOE, PLAU, EDNRA, UGT1A9, GPT2, MAT2A, GZMB, F12, IFNAR1, NPR1, GUCY2C, HBA2, IGFBP1, CFTR, GAPDH,
GSTT1, MMP1, BAAT, UGT1A4, UGT1A6, KLRK1, SOCS3, NAT2, MPO, ACP3, CD86, HADHA, GSTT4, HJV, MTHFR, LBR, RBP4, HSD3B7, SERPINE1, CDKN2A, SLC4A2, RIGI, UTS2, LCK, SERPINA6,
SLITRK1, CASP8, STAT2, BHMT, CCL3, SAG, TFRC, GSTM1, G6PC1, SHC3, ACTB, CDH1, ITGAM, SLCO1B3, BMAL2, NELFCD, VEGFA, UGT1A3, GLS2, SRY, UGT1A10, B3GAT2, ATP8B3, GBE1, LTF,
PYGL, GLB1, SLC50A1, AOC3, MAPK8, SLCO1C1, CASR, ALLC, HGF, PYGB, CD44, CAV1, CD40, TALDO1, KNG1, HBA1, CALCA, DGUOK, LDLR, UGT1A8, ADRA1D, UGP2, CX3CL1, VDR, CD40LG,
NR0B2, MYD88, PYGM, CCR2, SLCO4A1, BCL2L1, CDKN1A, TRIM37, CD19, IDH3G, AIRE, IL7R, PHKG2, C3, NFKBIA, IL1A, HSPG2, IDH3A, IL22, GHR, SLC35A2, SOCS1, PRRC2A, PROM1, ISG15,
AGL, HPX, CD80, GSTP1, GSS, TLR9, USP18, CCND1, ENPP2, OR4F29, IDH3B, IL17A, SELE, GSTM2, MPL, IRF3, PHKA2, SCARB1, HMGB1, DBI, IFNG, NAAA, CCL5, MPIG6B, HLA-DRB4,
ASPH, ASL, APOA2, LCN2, MAVS, NPC1, AZIN1, HSPA4, MLX, EDNRB, LSM14A, ALDOB, CD163, GFER, EPCAM, TBXAS1, TES, GCH1, HLA-E, MDH2, APOH, RXRA, GCLC, ZNF267, STAT4,
TERT, LPL, TLR7, SLC27A5, KLRB1, MMUT, HLA-DPA1, ATP8B2, IRF7, TXN, HNF1A, SLC10A2, PPIA, SH2D1A, MDH1, ADM, HRAS, ESD, FGD1, PTPRE, ALAD, NOTCH1, RAB3D, PER1, ALAS2,
CPB1, OAS2, MMP13, LRSAM1, MGP, CCL13, CXCR6, KIR2DL3, APLNR, SERPIND1, PIDD1, FBXL20, PRL, HLA-DQA1, KLKB1, FST, CARD17P, PHKB, CD38, ARG1, ADIPOR2, SLC6A6, LAMP1, BCS1L, NTSR1,
HLA-DPB1, IL1RN, FTCD, CALM1, SMAD7, PPP2R3B, CXCL11, SMPD1, PKM, INSR, AHCY, CCR1, AGT, CALM3, CALM2, RNASEH2A, IL12RB2, DMRTA1, CLEC4M, CISH, KCTD9, IRF1, POLG, SEBOX, ABHD5,
UGT2B4, LECT2, HNF4A, PKLR, RAG2, TRMU, LEPR, APOBEC3G, CD5, MBL2, FOS, GHRL, ITGA2, APEH, THY1, RNASEL, MLN, CD58, PML, SH2D3A, OR10K2, SERPINB3, CENPB, EGFR, CSF2,
TCN1, FLNA, A2M, CD209, FABP3, NR0B1, DHRS9, HRH2, NCR1, CPB2, SLC6A7, EXTL3, ADAMTS13, LGALS3, PER2, RGMB, CX3CR1, WAPL, MUCL1, CYP1A1, GAD2, LGALS9, SCTR, SLC1A2, ANXA5,
CYB5A, SPIB, PRKCSH, CR1, IFNE, LGALS3BP, KLRC1, CYGB, PRTN3, LIPC, ZSCAN32, GGT7, CD99, AHR, SELP, IGFBP2, PON1, TNPO3, TNFRSF21, IDH2, HAL, COL1A2, C4A, RASSF1, CFH,
CCL15, IRF6, COG2, PARP1, SLC25A37, DBH, PRMT1, LTA, ABCB1, LOX, CXCL16, ALAS1, CXCL12, HGFAC, ZHX2, TAC1, HAVCR1, HINT1, CAND2, SCO1, SRCIN1, BCL2, S100A4, EPHX1, SULT2A1,
MICA, IRS1, SP140, ESR1, APOC3, NOS1, PLA2G1B, DLL1, GALT, HSPD1, CHGA, PGF, HSF4, SMUG1, MMP14, ECHS1, DNMT3B, AQP1, HPN, RGN, IL31RA, EPO, TBP, SLC22A7, COX17,
CXXC5, SPINT1, RBP1, COPB1, NOL11, CD1C, CS, UCP2, MMP3, CTSD, DCP1A, TYK2, SIRT1, MIF, CA2, IRF9, PPBP, SREBF2, IL11, STXBP5L, TPMT, NAMPT, ESM1, CFP, MIR21,
HSP90AA1, KLF6, GJB6, RHBDD3, SCD, PRRT3, PTEN, ATF6, XBP1, NPPC, HAND1, CLEC4G, MIR221, PANK1, SERPINA13P, CREM, VIP, CALR, TGM4, HMGCR, NCALD, FADS2, HIVEP1, CFD, AASS,
SPINK1, CCR7, ADAR, IDO1, NR3C1, NSD2, OASL, MLXIPL, HIF1A, MAOA, CEACAM1, DRD2, ACE2, NFE2L2, CD83, TGFBR2, TKT, ZBTB12, EIF2AK3, PPT1, EFCAB5, ADAM32, AAAS, OR10T2, NPC1L1,
CPOX, NDUFA9, CPT1A, WEE1, FGF2, CELA1, EIF2S1, PIK3C2A, ABCG2, ABCG8, DDX5, MSTN, SLC39A14, LMBRD1, GET4, SRC, BORA, TFPI, ANGPT2, MIR223, CBS, PNMT, CELA3B, LARS1, MPV17,
ADIPOR1, ABCG5, SELL, CTRL, JAK1, MMD, SEPTIN2, NPC2, PLIN2, TAT, LRCH4, ENO1, FADD, HEPH, CD59, ACACA, TNC, APC2, GH1, COL1A1, KIR2DL1, MAPK3, TBX21, IGLV2-8, TG,
AEN, CES1, POLI, ADH7, CPD, KDR, DPP9, CTSB, RIPK1, SARNP, IL33, EGR1, HLA-DRB5, IFI27, BIRC5, P4HTM, EDA, VPS33B, AGXT, REL, HMBS, CDO1, SPAG11A, ANPEP, GPI,
LMNB1, TRAC, SMAD4, SLC25A1, MSN, NR1H3, JMJD6, TTPA, IFNA4, LSM5, SERPINA5, DYNLT1, LY96, RNGTT, FABP6, TJP1, PLIN3, VIM, SAA1, IP6K1, DNA2, MADCAM1, FGF1, PRAMEF20, UGT2A3,
CD82, CD5L, ANGPT1, TRIM21, MAPK1, TM6SF2, CNR2, LRRC38, FDPS, DLEC1, PER3, CYS1, MATN2, DPP8, MGAT3, TMEM50A, BPI, GPR173, EXOC3L4, IFIT1, SLC51B, IRF5, CTNNB1, SLC11A2, PLA2G12B,
BLVRB, GZMA, AQP3, TARM1, AR, EDN3, HPD, PSMD10, PDCD1, CYP7B1, SPAG11B, MASP1, LPCAT3, OR6B2, IVD, DGAT2, PPIF, PSMA1, VPS18, IFITM3, MMP7, MCM8, LMNB2, DLK1, BSG,
CA3, DLD, IFNGR1, CD276, PDCD1LG2, HK1, LIG3, HMGA2, TLR1, SCAF1, SKIC3, YBX1, PREP, TNFSF15, OR10K1, ZNF827, GLMP, LSM14B, PRB3, BMPR2, SELENOT, LCT, PRDX6, LDHA, TPRG1L,
ABCB6, CSF3, CYP27A1, FBP1, PHB1, NPY, KRT23, HRG, DGKH, SIRT3, IFIT3, HLA-DQB1, ASRGL1, GPANK1, SERPINH1, OAS1, ITGA4, BCAP31, TROAP, SLCO1A2, CANX, HLCS, PCK2, FICD, TAF1,
LPCAT2, LSS, CENPF, PTGIR, THEM5, BECN1, NBPF1, SLC12A1, PSME3, ACHE, FGF19, DHX9, CAMP, CCL22, CD27, CTH, STAT6, ADARB1, WT1, PDE5A, TADA1, OAT, RTCA, IGF2R, ICAM3,
PXDNL, CYP2C8, GYPA, GGT6, CCL20, HBB, RSAD2, C5AR1, PDIA4, ABLIM3, CCDC158, CYP2A13, ASCL4, GNRH1, GNLY, PC, GALK1, ALK, TNFSF13B, TMT1B, MICAL3, POR, CCL21, BMP7, FOXA3,
IMMT, SLC6A4, COL14A1, F10, DENND1B, KEL, NOD2, IL1R1, ANXA2, APCS, ERBB2, CDK4, TMED10, IL21, XIAP, PON3, TRIM14, EDEM1, SHB, WDFY2, PEMT, CDC50B, KMT2A, MAPT, HDC,
HLA-G, NOVA2, HBD, IL3, HLA-DQB3, ITGAL, PF4, CASP9, CHAC1, PPY, TNFRSF4, FKBP2, TNFRSF11B, NOSIP, IL23A, SLC28A3, CHI3L1, MPI, MARK2, NSMF, ACLY, SPTA1, SLCO2B1, CMA1, POLR2L,
OTOA, PEPD, LSM1, RCOR3, ALOX5, SNRNP40, GAN, IL1RAP, ALG1L1P, TMEM82, LYVE1, AREG, IP6K2, LTBR, AKR1D1, SULT1C4, UTS2R, SULT1E1, BTLA, NR3C2, THBS1, MMP8, MUC1, F11, VAT1L,
RAI14, ACOT13, ARSA, HSD11B2, ABCC1, VKORC1, ENO2, CPS1, PGK1, USH2A, HADH, TSPAN4, CYP20A1, DLST, FOXO1, IL10RA, NELFA, PTGS1, MCM3, NPPB, TNFRSF6B, PPP1R3B, PAH, AANAT, CD101,
MDM2, CYP2R1, RALA, SLC25A20, ATP11A, MAGEC2, DAXX, KRT20, HFM1, NOTCH2, NOTCH2NLA, NOSTRIN, BLOC1S3, BIN2, UBA5, ADGRL4, SLC35B4, UBA6, CIC, ALDH1B1, UMOD, RFNG, MIRLET7A3, UFC1, CENPC,
CALCOCO2, CFAP74, NKIRAS2, SIGMAR1, C4B, UST, ZNF708, ZNF138, RBPJ, ZBTB35, DLL3, MESP2, DSTN, MCRIP2, HEY2, ECHDC2, MFNG, HVCN1, CENPQ, ASPRV1, ZNF132, PAX1, ERAL1, EHMT1, PIGR,
ZNF133, NCAN, HNRNPH3, CENPT, SIGLEC1, SUOX, HMOX2, RNF34, ATP8B4, ZNF143, PLOD1, PLCB4, NDUFB7, PEX3, FCN2, URGCP, TJP2, ABCC11, SLC25A51, SELENOH, LEMD3, CCL19, ALDOA, POFUT1, TPTE2,
SBDS, CCS, NOTCH3, MARCHF6, LFNG, TICAM1, NOTCH4, SGTA, CARD10, AP1S1, TPO, GOT1L1, PRKG1, ATP8A1, ZNF148, UFM1, ERP29, FBLN2, MDFI, ATP11C, DCTN4, NFKB1, ENTPD3, CYP21A2, ITPR1,
CYP8B1, ATP8A2, SRSF4, ZNF80, BMP2, COPA, AQP8, NT5C3A, ALG10, PNOC, MKNK1, MPG, LIN37, IL18BP, PTPRC, SLC31A1, RAET1E, KIFC3, GLUD2, TESMIN, PEX5, SMOX, SARDH, ASMT, THOP1,
SLC33A1, ATP4B, TRPM5, ANKS1B, PLCB1, CLEC9A, CCBE1, DCP2, SLC6A20, SULT1A3, ZBTB2, PPAN, GCOM1, IL3RA, LPCAT1, IGHV3-9, PAOX, GOLGA5, FAF1, MARCHF1, ACSM1, PDK4, DAO, SOX13, MYO5B,
PRKAG2, MMEL1, DPF2, GPR176, HOXA1, PRKRA, SLC4A3, SC5D, ANXA7, ZPBP2, KLHL12, RHOC, TNFRSF12A, ATP2C2, GJA4, CLPX, TDP2, NAGS, MBD4, MIR214, XYLT2, SERAC1, NAGK, GSDMB, DNM2,
BTBD7, IDI1, ADAM17, VWCE, RPL30, TPR, NDRG3, NSDHL, DNM1, ALDOC, TIE1, SIX2, TNRC6A, PSMC3, LRRC3B, ITPR2, SEMG1, TCF12, ATP13A2, BICD1, TSC22D3, RCE1, SMPD3, SSBP1, VRK2,
CHGB, MTF1, ALDH1L1, RAB11A, FOXA2, FOXD3, ESR2, IKZF3, SLC25A16, MKKS, NT5C, NOBOX, POU2AF1, BCL2L2, RO60, RPS20, DDR1, MIR346, RNASE2CP, WNT2B, MAPK10, PEX2, GFUS, FN3K, ARMC10,
ITPR3, VTCN1, IPO13, MRPS15, TNFRSF9, KLHL7, PTER, AKR7A3, LSM10, WDR11, TRAPPC9, TAF1A, IFNA5, PANK2, SRI, NEUROG3, CWF19L1, NAGPA, RNF25, CLEC16A, SULT1A4, MFAP4, H1-10, HEY1, TANK,
TTC34, DEPDC5, TP53I11, CEP57, GYPC, GBA1, HMGB2, AIG1, G3BP1, SART1, DLL4, ST6GAL2, GOLIM4, PLP2, ENTPD1, CYP4A11, PAK2, CCDC27, PTPRB, ZKSCAN7, SPINK5, RAE1, BIN3, GBP2, STAM,
CCRL2, PTP4A1, TMBIM6, TRAP1, JAG2, FCRLB, DCLK3, GNG10, CES2, TFF3, GABRD, TRIM22, CELA2A, KIR2DS4, KIR2DL2, SLC4A1, SMTN, SYVN1, BCO1, PTGIS, VPS13D, PPCS, TBL3, UACA, GABRA2,
MVB12A, CDC26, MIR9-1HG, JAK3, AQR, PMAIP1, CLIC2, ATP2A3, MT1X, UBXN1, AKR1B10, TBX1, CENPH, MICOS13, MOV10, TRIP12, MME, CAV3, AKAP7, PTGER3, DYNLL1, FBXO2, CARM1, PPP1R14A, NTHL1,
IFNGR2, PBLD, MAP3K15, FKBP11, TNPO2, IFT81, BACH1, SP3, RLN3, POLB, LPIN1, CCL14, RAMP3, INCENP, SAMD3, NUP54, CBLB, ADCY8, NDUFA8, RANGAP1, CAMK2A, ABCA1, PAM, PDE4B, LRRC32,
ANXA1, BLVRA, CXCL6, ADSS2, IL1R2, AP1B1, MUC6, TLR8, CHPF, RIT1, KL, HOXC6, IL2RB, FCRL4, NINJ1, RAP1A, SEMA6C, WNT1, NOX5, ALDH3A2, SLC23A2, CACNA2D2, COX5A, IGDCC4, STEAP3,
CD96, DNAJC15, THAP3, IL12RB1, CLPP, EPN3, NEU4, GRB7, PIN4, ZBTB48, SPRY2, SQSTM1, SERPINA11, NLRP6, GLUD1, PARD6G, SLC25A11, HMGA1, MANBA, S100A8, SNRNP27, CCL8, ANXA6, ATP1A3, SLC25A10,
POLDIP3, SFRP4, LST1, KCNN4, C1S, CUL3, SYNM, SH2D3C, SQLE, PXN, KIR3DL1, REG3A, CCL1, RNASE2, SLC4A4, P2RX2, CGA, AMFR, FAM3D, ADAD1, SIAE, SLIT2, GABRG2, SSB, ACSM3,
H1-5, CBLIF, ZBTB7B, DMBT1, VRK1, RHD, HCAR1, GCSH, B4GALT6, TYRO3, FUT4, LIFR, NAA38, PLD2, CHD1, CBX3, PMF1, SH3BP2, TP53INP1, SPG7, XPO4, TPI1, FAM3B, PI4KA, PGD,
CPAP, TMEM59, CARS1, BCL2A1, LHX2, SNN, KLRC3, PHKG1, NOX4, KHDRBS3, PTPRH, CSH1, MGAT5, TPM1, CDH5, IL27, ARL5A, ELOVL2, SLC23A1, PDLIM5, ANXA3, TYR, SMPD2, ARRB2, IFI44L,
MGMT, APOA4, ACP2, THAP1, LRG1, SYNCRIP, CHIT1, DHX36, RAMP2, LZTS1, ENPP3, PIAS3, HEXD, RAMP1, MIR222, ISL2, FBXO7, SLC22A8, CSH2, IGHV3-30, COMT, RPS27, CHMP2A, PCBP2

Gene list: liver disease
Any disease or dysfunction of the liver and the intrahepatic bile ducts.. Pathological processes of the LIVER. (Experimental Factor Ontology, EFO_0001421)
